microRNA set: mir-1247
Organism: Rattus norvegicus
Source: miEAA, miRBase Family precursor

microRNAs (1):
rno-mir-1247
